Organism: Homo sapiens
Source: Probes & Drugs

Targets (4):
- RORC (RAR related orphan receptor C): biochemical pActivity 5.42
- MEN1 (menin 1): biochemical pActivity 4.4
- FFP: biochemical pActivity 4.45
- KMT2A (lysine methyltransferase 2A): biochemical pActivity 4.4

Compound: MELITTIN
